Epithelial cell, Bone marrow, Hepatocellular Cancer
Homo sapiens, CellMarker 2.0

Cell Ontology: CL:0000066
Papers: Identification of Recurrence-Related microRNAs from Bone Marrow in Hepatocellular Carcinoma Patients. Journal of clinical medicine 2015 (PMID 26287250)
Tissue: Bone marrow
Condition: Hepatocellular Cancer

Marker genes (3):
- CD14 (CD14 molecule): experiment (PMID 26287250)
- EPCAM (epithelial cell adhesion molecule): experiment (PMID 26287250)
- PTPRC (protein tyrosine phosphatase receptor type C): reported as CD45; experiment (PMID 26287250)
